Organism: Homo sapiens
Source: Gene Ontology annotations
Aspect: biological process
Evidence codes: IDA direct assay; IMP mutant phenotype; ISS sequence or structural similarity

Genes annotated directly (3):
- MBTPS2 (membrane bound transcription factor peptidase, site 2): involved in, IMP PMID:27380894
- FGFR3 (fibroblast growth factor receptor 3): involved in, ISS PMID:20582225
- GH1 (growth hormone 1): involved in, IDA PMID:20110402

Further genes annotated to more specific terms (13):
EBP XYLT1 LEP PHOSPHO1 PLXNB1 RHOA ZBTB16 IGF1 SEMA4D CCDC154 RYR1 ADAMTS12 ADAMTS7

GO term: bone maturation
A developmental process, independent of morphogenetic (shape) change, that is required for bone to attain its fully functional state.
Identifier: GO:0070977
Parent terms: is a animal organ maturation; part of bone development
Child terms with annotated genes: ossification involved in bone maturation (13)
